Organism: Homo sapiens
Source: Harmonizome dataset DisGeNET Gene-Disease Associations
Set type: disease
Association: gene-disease associations curated from genetic association studies
Measurement: genetic association by data aggregation from genome-wide association and other genetic association studies

Genes (41):
- SULT1E1 (sulfotransferase family 1E member 1)
- LMNA (lamin A/C)
- MYBPC3 (myosin binding protein C3)
- TNNI3 (troponin I3, cardiac type)
- CCR5 (C-C motif chemokine receptor 5)
- DMD (dystrophin)
- GH1 (growth hormone 1)
- DPP4 (dipeptidyl peptidase 4)
- ACE (angiotensin I converting enzyme)
- GSR (glutathione-disulfide reductase)
- INS (insulin)
- MAPKAPK5 (MAPK activated protein kinase 5)
- ADRB1 (adrenoceptor beta 1)
- TNF (tumor necrosis factor)
- HLA-G (major histocompatibility complex, class I, G)
- AGER (advanced glycosylation end-product specific receptor)
- IL6 (interleukin 6)
- REN (renin)
- IL1RN (interleukin 1 receptor antagonist)
- CCL4 (C-C motif chemokine ligand 4)
- ITGA2 (integrin subunit alpha 2)
- SGCG (sarcoglycan gamma)
- AGTR1 (angiotensin II receptor type 1)
- APOE (apolipoprotein E)
- IL1B (interleukin 1 beta)
- IL33 (interleukin 33)
- FGF21 (fibroblast growth factor 21)
- AMPD1 (adenosine monophosphate deaminase 1)
- CYP11B2 (cytochrome P450 family 11 subfamily B member 2)
- BGLAP (bone gamma-carboxyglutamate protein)
- PPP1R2C (PPP1R2 family member C)
- CAT (catalase)
- LGALS3 (galectin 3)
- SYNM (synemin)
- POMT2 (protein O-mannosyltransferase 2)
- ATP7B (ATPase copper transporting beta)
- NR3C2 (nuclear receptor subfamily 3 group C member 2)
- LPA (lipoprotein(a))
- AGT (angiotensinogen)
- CCL3 (C-C motif chemokine ligand 3)
- CRP (C-reactive protein)

Gene list: Left Ventricular Systolic Dysfunction
Link: https://www.disgenet.org/browser/0/1/0/C1277187
